# regulation of apoptotic DNA fragmentation (GO:1902510)

Organism: Homo sapiens
Source: miEAA, GO Annotations indirect mature

microRNAs (2):
hsa-miR-148b-3p hsa-miR-34a-5p
